NONMMUG019657
Mus musculus, miEAA, NPInter mature

microRNAs (18):
mmu-miR-449a-5p, mmu-miR-149-5p, mmu-miR-3064-5p, mmu-miR-532-5p, mmu-miR-141-3p, mmu-miR-196a-5p, mmu-miR-96-5p, mmu-miR-34c-5p, mmu-miR-3085-3p, mmu-miR-34b-5p, mmu-miR-6386, mmu-miR-196b-5p, mmu-miR-193a-3p, mmu-miR-6339, mmu-miR-200a-3p, mmu-miR-193b-3p, mmu-miR-449c-5p, mmu-miR-182-5p
